# PC12 Cells

Organism: Rattus norvegicus
Source: miEAA, miRWalk Organs mature

microRNAs (3):
rno-miR-140-3p, rno-miR-221-3p, rno-miR-222-3p
